Curated Gene Ontology annotations of one organism
Evidence codes: ISS sequence or structural similarity

host cell cytoplasm (cellular component, GO:0030430)
- E4 (Protein E4): located in, ISS

host cell nucleus (cellular component, GO:0042025)
- E4: located in, ISS

Organism: Human papillomavirus type 6a
